# 12648972-Panel3

Organism: Homo sapiens
Source: Harmonizome dataset GeneSigDB Published Gene Signatures
Set type: PubMedID
Association: gene-PubMedID associations by PubMedID of publication reporting gene signature
Measurement: association by data aggregation

Genes (12):
- CCND2 (cyclin D2)
- DDX17 (DEAD-box helicase 17)
- HLA-DRA (major histocompatibility complex, class II, DR alpha)
- LAPTM5 (lysosomal protein transmembrane 5)
- MEF2C (myocyte enhancer factor 2C)
- PDGFRA (platelet derived growth factor receptor alpha)
- REL (REL proto-oncogene, NF-kB subunit)
- SEMA3F (semaphorin 3F)
- SGK1 (serum/glucocorticoid regulated kinase 1)
- TNFAIP3 (TNF alpha induced protein 3)
- TRIM22 (tripartite motif containing 22)
- VIM (vimentin)

Study: PMID:12648972
Link: http://genesigdb.org/genesigdb/signaturedetail.jsp?signatureId=12648972-Panel3
